Gene set: organonitrogen compound biosynthetic process (GO:1901566)
Species: Caenorhabditis elegans
Database: WormEnrichr library Coexpression Predicted GO Biological Process 2018
Set type: genes predicted for the term from their co-expression with genes already linked to it

Genes (199):
aagr-1, aagr-2, aat-4, aat-6, abce-1, abhd-3.2, AC3.5, acdh-1, acl-7, acox-1.2, acox-1.4, acox-1.5, acs-1, act-5, adt-2, ahcy-1, alp-1, aman-3, amt-4, apy-1, asb-2, asg-2, asp-2, asp-3, asp-5,
atad-3, B0303.11, bas-1, bcat-1, bckd-1B, bli-3, C01B10.3, C05C8.7, C14H10.3, C18B2.5, C26B9.5, C31H5.6, C38H2.2, C45E5.1, catp-7, cept-1, cnnm-2, col-128, coq-1, cpr-4, cpr-5, cpz-2, csq-1, ctsa-1.1, ctsa-2,
ctsa-3.1, cyp-35A2, daf-22, daf-9, dhcr-24, dhod-1, dhs-28, dpm-1, dpy-5, dpy-8, dpyd-1, drd-1, ech-5, ech-7, eelo-2, elo-1, elo-2, elo-5, elo-6, etfa-1, ets-4, F09E5.3, F32H5.1, F35C8.5, F56F10.1,
fars-1, fat-4, fat-6, fbl-1, fbp-1, fce-1, fozi-1, fshr-1, fut-8, gale-1, gas-1, gba-1, gba-4, gcp-2.1, gly-5, gob-1, gon-1, got-1.2, gpd-2, grd-5, gsnl-1, gstk-1, gta-1, haao-1, haf-4,
haf-6, haf-9, hpd-1, hphd-1, hpo-8, hrg-4, hyl-2, ile-2, inx-16, itr-1, K02G10.5, K12H4.7, kat-1, kcc-1, klf-1, kynu-1, ldp-1, let-754, lipl-5, lon-1, lon-3, lon-8, lys-1, mans-2, mlc-1,
mppa-1, mrp-3, mrps-15, mrps-17, mrps-18B, mxl-3, nas-37, nduf-6, nduf-9, ndus-8, nekl-3, nhx-2, nhx-8, nkb-3, nspg-6, nstp-2, oatr-1, pah-1, pbo-4, pcp-1, pcp-2, pcp-3, pcp-4, pept-1, pfn-2,
pgm-1, pgp-3, phy-2, pmt-1, pmt-2, prdh-1, ptr-18, pyk-2, R07E3.1, R09F10.1, R102.4, rhr-1, rol-6, sdha-1, slc-36.2, smp-2, spl-1, sptl-1, sqt-1, sqt-2, srdh-1, srf-3, strt-10, T02G5.7, T04B8.5,
T16G12.1, T25B9.9, tag-123, tdo-2, tmem-135, tpi-1, trak-1, unc-27, vha-16, vha-20, vha-4, vha-5, vha-6, W03D8.8, Y16B4A.2, Y32F6A.4, Y32F6B.1, Y38F2AR.12, Y47G6A.19, Y7A5A.1, ZC434.9, zip-3, zipt-13, zipt-2.1
